Organism: Homo sapiens
Source: Harmonizome dataset GO Molecular Function Annotations 2023
Set type: molecular function
Association: gene-molecular function associations from curated gene annotations
Measurement: association by literature curation

Genes (114):
- USP22 (ubiquitin specific peptidase 22)
- OTUD7A (OTU deubiquitinase 7A)
- JOSD1 (Josephin domain containing 1)
- USP47 (ubiquitin specific peptidase 47)
- USP17L3 (ubiquitin specific peptidase 17 like family member 3)
- USP17L17 (ubiquitin specific peptidase 17 like family member 17)
- RNF2 (ring finger protein 2)
- TANK (TRAF family member associated NFKB activator)
- YOD1 (YOD1 deubiquitinase)
- ZC3H12A (zinc finger CCCH-type containing 12A)
- USP25 (ubiquitin specific peptidase 25)
- USP17L24 (ubiquitin specific peptidase 17 like family member 24)
- MINDY1 (MINDY lysine 48 deubiquitinase 1)
- OTUD6A (OTU deubiquitinase 6A)
- PRPF8 (pre-mRNA processing factor 8)
- COPS6 (COP9 signalosome subunit 6)
- USP17L13 (ubiquitin specific peptidase 17 like family member 13)
- USP17L21 (ubiquitin specific peptidase 17 like family member 21)
- USP16 (ubiquitin specific peptidase 16)
- USP38 (ubiquitin specific peptidase 38)
- EIF3F (eukaryotic translation initiation factor 3 subunit F)
- USP17L12 (ubiquitin specific peptidase 17 like family member 12)
- USP27X (ubiquitin specific peptidase 27 X-linked)
- USP45 (ubiquitin specific peptidase 45)
- EIF3H (eukaryotic translation initiation factor 3 subunit H)
- USP26 (ubiquitin specific peptidase 26)
- UCHL5 (ubiquitin C-terminal hydrolase L5)
- USP17L6P (ubiquitin specific peptidase 17 like family member 6, pseudogene)
- STAMBP (STAM binding protein)
- USP48 (ubiquitin specific peptidase 48)
- USP51 (ubiquitin specific peptidase 51)
- OTUD5 (OTU deubiquitinase 5)
- USP6 (ubiquitin specific peptidase 6)
- USP9Y (ubiquitin specific peptidase 9 Y-linked)
- USP18 (ubiquitin specific peptidase 18)
- USP41P (ubiquitin specific peptidase 41, pseudogene)
- USP19 (ubiquitin specific peptidase 19)
- MINDY4B (MINDY family member 4B)
- USP17L7 (ubiquitin specific peptidase 17 like family member 7)
- USP50 (ubiquitin specific peptidase 50)
- USP39 (ubiquitin specific peptidase 39)
- USP17L4 (ubiquitin specific peptidase 17 like family member 4)
- VCPIP1 (valosin containing protein interacting protein 1)
- USP30 (ubiquitin specific peptidase 30)
- ZRANB1 (zinc finger RANBP2-type containing 1)
- DESI1 (desumoylating isopeptidase 1)
- ATXN3 (ataxin 3)
- OTUD1 (OTU deubiquitinase 1)
- USP17L2 (ubiquitin specific peptidase 17 like family member 2)
- USP20 (ubiquitin specific peptidase 20)
- OTUB2 (OTU deubiquitinase, ubiquitin aldehyde binding 2)
- USP17L19 (ubiquitin specific peptidase 17 like family member 19)
- PSMD7 (proteasome 26S subunit, non-ATPase 7)
- COPS5 (COP9 signalosome subunit 5)
- USP53 (ubiquitin specific peptidase 53)
- PAN2 (poly(A) specific ribonuclease subunit PAN2)
- USP32 (ubiquitin specific peptidase 32)
- MYSM1 (Myb like, SWIRM and MPN domains 1)
- MINDY4 (MINDY lysine 48 deubiquitinase 4)
- DEPDC1B (DEP domain containing 1B)
- USP15 (ubiquitin specific peptidase 15)
- MINDY3 (MINDY lysine 48 deubiquitinase 3)
- OTUB1 (OTU deubiquitinase, ubiquitin aldehyde binding 1)
- OTUD4 (OTU deubiquitinase 4)
- USP7 (ubiquitin specific peptidase 7)
- USP14 (ubiquitin specific peptidase 14)
- USP17L15 (ubiquitin specific peptidase 17 like family member 15)
- USP29 (ubiquitin specific peptidase 29)
- CYLD (CYLD lysine 63 deubiquitinase)
- USP17L5 (ubiquitin specific peptidase 17 like family member 5)
- PSMD14 (proteasome 26S subunit, non-ATPase 14)
- USP8 (ubiquitin specific peptidase 8)
- USP12P1 (USP12 pseudogene 1)
- USP2 (ubiquitin specific peptidase 2)
- USP42 (ubiquitin specific peptidase 42)
- JOSD2 (Josephin domain containing 2)
- USP31 (ubiquitin specific peptidase 31)
- UCHL1 (ubiquitin C-terminal hydrolase L1)
- USP35 (ubiquitin specific peptidase 35)
- OTUD3 (OTU deubiquitinase 3)
- USP11 (ubiquitin specific peptidase 11)
- USP4 (ubiquitin specific peptidase 4)
- USP10 (ubiquitin specific peptidase 10)
- USP34 (ubiquitin specific peptidase 34)
- USP49 (ubiquitin specific peptidase 49)
- USP17L18 (ubiquitin specific peptidase 17 like family member 18)
- USP17L11 (ubiquitin specific peptidase 17 like family member 11)
- USP9X (ubiquitin specific peptidase 9 X-linked)
- USP36 (ubiquitin specific peptidase 36)
- MINDY2 (MINDY lysine 48 deubiquitinase 2)
- USP46 (ubiquitin specific peptidase 46)
- USP3 (ubiquitin specific peptidase 3)
- USP21 (ubiquitin specific peptidase 21)
- USP5 (ubiquitin specific peptidase 5)
- USP24 (ubiquitin specific peptidase 24)
- USP44 (ubiquitin specific peptidase 44)
- USP17L22 (ubiquitin specific peptidase 17 like family member 22)
- USP17L20 (ubiquitin specific peptidase 17 like family member 20)
- OTUD6B (OTU deubiquitinase 6B)
- TNFAIP3 (TNF alpha induced protein 3)
- USP17L1 (ubiquitin specific peptidase 17 like family member 1)
- USP28 (ubiquitin specific peptidase 28)
- USP1 (ubiquitin specific peptidase 1)
- ATXN3L (ataxin 3 like)
- USP37 (ubiquitin specific peptidase 37)
- UFD1 (ubiquitin recognition factor in ER associated degradation 1)
- USP13 (ubiquitin specific peptidase 13)
- USP17L8 (ubiquitin specific peptidase 17 like family member 8)
- USP33 (ubiquitin specific peptidase 33)
- USP40 (ubiquitin specific peptidase 40)
- OTUD7B (OTU deubiquitinase 7B)
- STAMBPL1 (STAM binding protein like 1)
- OTULIN (OTU deubiquitinase with linear linkage specificity)
- UCHL3 (ubiquitin C-terminal hydrolase L3)

Gene set: deubiquitinase activity
Link: http://amigo.geneontology.org/amigo/term/GO:0101005
